# PMC3568013-1471-2105-13-128-S5.xls-STK24-Unnamed 14 STK24

Organism: Homo sapiens
Source: Enrichr library Rummagene kinases
Set type: gene sets mined from supplementary tables of open-access papers
Resource: https://rummagene.com/

Genes (86):
A1CF, ACAP2, AHSA1, ALDH18A1, ANKFY1, ANKRD11, CA14, CAD, CAND1, CC2D1A, CNIH4, CTNNA3, DDX1, DDX5, EEF1A1, EEF1A1P5, EEF1G, EIF4B, ENO1, EWSR1, FASN, FHAD1, G3BP2, GGNBP2, HHIPL2,
HNRNPA1, HNRNPA1L2, HNRNPA1L3, HNRNPA3, HNRNPH3, HNRNPU, HSP90AB1, HSP90AB3P, HSPA1L, HSPA5, HSPA8, HSPD1, ILF2, JPH3, KCNK6, KIF11, LDHB, LSM14A, MATR3, MCM7, MOB4, NRK, NUCLEOLIN, NWD1, PDCD10,
PDCD6IP, PPP2CA, PPP2R1A, PPP2R1B, RBM10, RIOK1, RPA1, RPL19, RPL5, RPLP1, RPS15A, RTRAF, SLMAP, SNRPB, SNRPD1, SNRPD2, SNRPD3, SSBP1, STAT3, STRIP1, STRIP2, STRN, STRN3, STRN4, SUN1,
SYNCRIP, TAB1, TAOK2, TG, TRIM21, TUBA1C, TUBB4B, UBC, YBX1, YBX3, ZBTB24

Study: PMC3568013
